adenyl ribonucleotide binding
Pseudomonas aeruginosa PAO1, Gene Ontology annotations

Binding to an adenyl ribonucleotide, any compound consisting of adenosine esterified with (ortho)phosphate or an oligophosphate at any hydroxyl group on the ribose moiety.

Identifier: GO:0032559
Parent terms: is a adenyl nucleotide binding; is a purine ribonucleotide binding
Child terms with annotated genes: ATP binding (348); AMP binding (3); cAMP binding (1); ADP binding (3)
Aspect: molecular function
Further genes annotated only to more specific terms: 350
Evidence codes: IEA electronic annotation

Genes annotated directly (1):
- atpA (ATP synthase subunit alpha): enables, IEA
